Organism: Homo sapiens
Source: ChIP-Atlas target genes
Method: ChIP-seq peaks within 1 kb of the transcription start site, averaged over public experiments; at most 1,000 genes are listed

Genes ranked by mean peak score (1000):
HTR5A, VWC2L, GLRA1, TPH2, CYB5R4, BARHL1, GJA10, RAB37, XKR7, HPCA, GDAP1L1, SVOP, L1CAM, SST, CPNE4, PDE1C, IQSEC3, SNAP25, LHFPL5, SRRM3, SLC39A3, GRM1, GRM2, NPPB, CCDC92B,
HTR1A, HS3ST2, NRSN1, UNC80, CPLX2, PCSK1, NTSR2, MAPK8IP2, EPHA10, SCAMP5, MARCHF4, SCG2, OR1E2, CHGB, SCG3, PTPRN, SYP, STMN3, HES3, OGDHL, SCGN, NMS, NSG2, DPP10, PGBD5,
CTXN2, GABRG2, CELSR3, S100A8, ANK1, GPR6, OR1E1, CHRNB2, ACSL6, TMEM181, NPAS4, MMP24, SCN1A, GPR158, TRPC7, VGF, CLVS1, KCNK12, SCHIP1, AP3B2, INSM2, GRIA2, NPDC1, PDE4C, SEZ6,
ADCYAP1, AKAIN1, DNAJC6, RAB3C, NYAP2, NEUROD4, CHRM4, CHGA, SLC6A5, CDH23, ATP6V1B2, KCNH6, MTRNR2L2, SYT4, CADPS, CACNG3, XKR4, DNER, TRAF1, DRD2, DNMT3A, CRH, VIP, CPNE9, GSX1,
DRD3, UNC13A, TRPM3, OPRM1, SMPD3, CKMT1A, SYNJ1, SLC12A5, KCNB1, RUNDC3A, FBLL1, CKMT1B, KCNH4, ANKRD34C, MARCHF11, CARMIL3, SYT14, YIF1A, GPR78, SLC17A6, PAQR4, FAM237A, PDE6D, BICDL1, STXBP5L,
ACTL6B, GDAP1, SCRT2, CACNG2, DAXX, CA10, PEX5L, KCNC1, TSEN54, CASKIN2, PUS3, DDX25, VSX1, MTRNR2L8, CALB1, TMEM198, CHPF, PRLHR, GLRA3, MAPK8IP1, CNTNAP5, SYN1, GUCY1A2, SLC25A13, TMEM179,
ZNF579, MYO1A, ANKHD1-EIF4EBP3, ANKHD1, PPFIA3, C19orf73, CHST8, RPH3A, PRUNE2, TRIM67, RTN2, TNR, SH2B2, FAM163B, OTOA, OLFM3, RIMKLA, RXFP3, CEP15, SCRT1, SEC14L5, HRH3, PHYHIPL, SEZ6L2, ASPHD1,
CABP1, RBM45, SLITRK1, RAB39A, TMEM43, CHCHD4, BSX, SCN3B, CARTPT, TRIM9, OR2Z1, SLC8A2, BDNF, PRMT8, HHATL, LRIT2, DIABLO, PLCH2, MAD2L1BP, CEMIP, CNGA3, SCN2A, COL5A3, JAK1, EXOSC3,
GOLGA7B, ECSIT, CNRIP1, FITM2, AMER3, FSTL5, PCLO, KCNH8, GLRA2, PSD, FBXL15, TMEM121B, SLC35F1, CELF4, SYT5, IPO13, GNG4, KCNC2, SLC35G2, CRMP1, SPTBN4, KCNS2, WDR74, GRIN1, MANEAL,
GABRA1, HCN3, SERPINA10, SRRM4, DISP2, SYNDIG1L, IPO4, KCNIP2, NXPH1, TMEM178B, MOSMO, RIC3, PLA2G4C, CACNA1B, SLC45A4, FRMPD4, ZNF23, WDR36, DAPK3, SNRPB2, CPLX3, CDK5RAP1, TMEM242, STON2, AAR2,
STX16, TACO1, RELL2, MED23, BSN, MTF2, ZCCHC14, BEX1, OPA1, IL17F, CDIPT, MRPL44, TBC1D19, INTS12, GSTCD, DISP3, PLEKHM3, IRF9, GABRD, VTA1, NMBR, NDUFS3, KBTBD4, NALF2, DCAF10,
NME1-NME2, NME1, LHX3, SF3A3, STAT3, DDX1, SNTG1, RANBP3, FGF18, TTI2, POLR3E, GTF3C3, NHLRC1, NDUFAF5, ESF1, POLDIP3, PRMT5, COX16, FRA10AC1, SF3B6, FAM228B, AGO1, DCP1A, METTL9, RABGGTA,
WDR24, DPY19L4, NDUFAF1, SSBP1, CELF3, RARS1, SMG8, UNC79, TAOK1, H4C3, COPS7B, SIRT4, ZNF165, VSTM2A, TMEM145, PEX3, ADAT2, RPS7, NUF2, UBE2Q1, GSTA4, BBC3, COMMD2, CCNC, NEFM,
FANCL, RPL37, GPR35, RPL38, H4C12, TMEM101, LRRC59, JRK, PDRG1, UCN, MRPS31, DDX18, ANKRD36, UTP3, DHRS4, RAB5IF, CSTF1, CPPED1, AURKA, NRL, DCAF11, ABCC6, C2CD4A, PIK3R3, KANSL3,
DYNLRB2, ALKBH3, ARL14EP, VSTM2L, MRPS18C, HELQ, ABT1, AARS2, SDHAF3, RNF13, TAP1, PSMB9, NDUFA12, SLC25A21, NRXN1, KRR1, E2F5, MRPL39, ZNF843, PCSK1N, CES3, ALG10B, IDH3B, NEURL2, CTSA,
DPP8, TIGD1, SLC33A1, EIF4E2, RTEL1, MRPL3, LDAH, MDP1, XPO6, USP30, FAM227B, DTWD1, TRMT6, MCM8, RPS15, FASTKD1, SEC14L1, PSMF1, GPS2, WDR11, SCAND1, KDM3A, NPIPA8, MFF, ANKS4B,
SEC11C, PPP6R1, TMA16, API5, TEFM, C6orf89, ZFYVE27, TLCD3B, AP3S2, SNRPB, CCAR2, RMDN2, SLC7A6OS, PRMT7, MITD1, VPS25, PRKN, PACRG, DMAP1, TPK1, DDX41, LOC112694756, MNAT1, ARL6IP1, SCFD1,
MRPS23, EEF1AKMT4-ECE2, EEF1AKMT4, ALG3, RNF213, H4C4, DSTYK, DRG2, SULT1A4, SULT1A3, CCDC88A, SLC30A6, PIGBOS1, PIGB, IFT56, SRFBP1, SAAL1, RHBDD1, RBM28, PIGL, MRPS33, LEMD2, IRS1, FGF12, TPRKB,
TRIP4, TOX4, RAB2B, TIGD3, CRADD, WASHC2C, PHF14, NTPCR, CCDC174, SNF8, CWC25, ZBTB45, PPP4R3B, RAD54L2, PSMC1, UGGT1, SLC24A1, PLBD2, PABPN1, INTS14, GFM1, MRPL40, HIRA, TUT1, POLR2J3,
NAT8, COPS4, TRMT61B, SNRPE, BBS1, TOB2, H4C15, H4C14, LRRC37A3, C17orf75, KNL1, RBBP5, SPEF2, TRIM74, ZKSCAN2, HEMK2, TAF5, RFC1, PRDX1, GTF2H2C, GTF2H2, CPLX1, MTERF1, SHLD1, PIKFYVE,
PCNA, MTIF2, KATNA1, POLR2C, CDC16, OLFM1, NABP2, C10orf88, TRMT5, SLC38A6, POLG, NUP54, NUP107, RPL27, CCZ1B, ASB6, WTAP, SOD2, NSA2, GFM2, PPM1E, CENPB, CDC25B, NCOA5, CRTC1,
RCL1, ORM1, ODC1, C12orf57, TTC9B, NOL7, HCN1, LSG1, TTLL11, SECISBP2L, NUS1, EIF2D, UBOX5, FASTKD5, AURKAIP1, USPL1, HMGB1, PSMD3, FAN1, SLX9, IFT38, OXA1L, NDUFS7, CRB1, CASP8,
PKP4, KPNB1, FASTKD2, STAM2, INO80B, ZNF205, PARL, MEIS1, DPP9, KIFC1, SCNN1G, ORM2, MIA2, ATL1, SEC23A, LEMD3, UTP11, SCAF11, RSPH3, POU3F1, MOCS3, GINS1, DPM1, CLRN1, TVP23B,
SGO2, OR1I1, SPAG16, SNAP47, RSRC1, JMJD4, CCNL1, TSSC4, RIF1, DHDDS, TATDN3, SEC22B, RTTN, PRRG2, NSL1, NOSIP, CETN3, ZNF570, ZNF569, RBM4B, AQR, ACBD4, TM9SF1, NR1H3, ACP2,
ZNF391, PRICKLE4, KLHL20, FRS3, EIF2B3, ZSCAN12, RPL22, DGAT1, ATXN2L, ZNF212, RNASEH1, CXXC1, ABCB6, TANK, PPM1H, NGEF, ANKRD36C, ABCA3, UGT2A3, TMEM230, PPIP5K2, PAFAH2, KCTD5, GORASP2, GIN1,
RBSN, GALK2, COPS2, DHX40, RNF130, E2F6, STOML2, GOSR1, FANCD2, TBL1X, MRPS15, COX7A2, CCDC144A, ATR, ANKRD40, ZNF425, ZNF398, YARS1, TCERG1, S100PBP, PPARD, ORC2, NCOA7, GEMIN2, FRMD3,
EXOSC6, EIF1AD, DHRS4L2, CCDC59, BANF1, ALG10, STX18, SPATA2, METTL2A, ALKBH2, ZNF292, HERC5, HBQ1, GINS3, CA5A, ZNF501, SAR1B, PPME1, C2CD3, BATF2, TRDMT1, SLC44A1, DCLRE1B, AP4B1, TAMM41,
SUPT7L, SLC4A1AP, PPRC1, MRPS10, DEF6, ASF1A, HEATR1, TSLIG3B, COASY, CCDC107, POLR1H, DTD2, TTI1, TTC4, TDRD7, RPRD1B, PLCB1, NECAP2, MARCHF7, UCKL1, TM9SF4, SURF6, SF3B5, HNRNPD, CHD8,
ACYP2, ZNHIT3, TTC32, SCNM1, LYSMD1, KIF16B, TRIQK, TMEM170A, RRP15, RPS20, NOL11, DNAH14, RANBP2, PSMC4, NCBP3, KIF15, KIAA1143, GAD1, EFTUD2, CUEDC2, DNAAF19, SLC26A4, P4HA1, FLRT3, TOMM6,
NELL2, H4C2, COMMD9, WASHC2A, VPS33A, TAB1, SRP19, HNF1A, G6PC3, UBE2Z, PRODH2, POLR2J, LYZ, GOT2, FRG1, SACK1D, TSFM, TAF3, SMIM26, RNF43, MMUT, CENPQ, TMEM208, SNRPD1, NUP153,
MRPL53, SLC68A1, FBXL9P, EIF2B5, COMMD1, OVCA2, ALG1, MRPL35, ZNF221, TUBE1, HINT3, FAM229B, FAM168A, COIL, CFAP418, VPS52, RPS18, OSBPL7, LAMTOR5, EPC2, WFDC3, POLR2M, ITFG2, DNTTIP1, CX3CL1,
C18orf21, ZNF219, USP14, TAF1C, HEATR5A, RNF149, SMARCD2, NFE2L2, HECTD1, DHX8, DCUN1D5, RPTOR, NUP35, NID1, NGDN, MCOLN1, KPTN, BRMS1L, PSMA6, MOB4, LAMP1, KDM1A, ETV4, ANXA5, TOP3B,
RALGAPA1, RAB7A, PARP2, HEXIM1, GTF2H2C_2, ELAVL3, TAP2, RWDD1, PCSK2, MDC1, CENPA, AATF, RPL31, G2E3, DBI, C2orf76, AHCY, ZNF878, SSNA1, SREK1IP1, REST, MIPOL1, TSLIG3A, E2F4, CWC27,
ANAPC2, LINGO1, GPR155, C4B_2, C4B, FYRD1, NOC4L, NHEJ1, MRPL16, MATCAP1, DDX51, UQCC6, VNN3P, LOC110384692, ITGB3BP, EFCAB7, EDC4, C4A, ARHGEF12, TMEM106B, PANK1, NOP53, ZKSCAN4, XYLB, STEAP1,
PLS1, MUL1, CUEDC1, APOA2, ZNF846, PBRM1, PAXBP1, NFKBIA, GNL3, WDR48, TUBGCP3, STAT1, SLC51B, SCN11A, SPRYD4, SOS1, QTRT1, POLR1F, ABHD2, RTF2, KLHL12, ATP5MC2, ZSCAN9, ZNF256, THUMPD1,
SMIM12, NUP42, MFAP3, FAM114A2, THAP10, PSMA1, PGBD2, MTMR9, LRRC49, FAM177A1, SLC5A9, SIRT6, RPS3A, PTPN4, PMVK, ANKRD24, ZMPSTE24, TRIB1, TMEM186, PMM2, PDGFB, FAM149B1, ECD, CUL9, BOD1L1,
ZNF484, ZCCHC3, PALB2, MRPL58, HNRNPA1L2, HIRIP3, DCTN5, CRLS1, ZNFX1, TTC5, TMEM14A, MANBAL, LPIN3, SH3GL1, RPS13, KRABD2, H4C11, CCDC83, ACACB, ZNF286A, TMEM41A, PMS2, MAPK14, HMGN4, HEXIM2,
FUS, AIMP2, ACTR3, TOMM22, THEM4, TFIP11, MBIP, UGT2B10, TOMM5, PARD6A, NOLC1, FEM1A, CCR7, CCDC150, ACD, SCP2, SAYSD1, CTNNB1, TINF2, PNPT1, CCT4, AOX1, PHF12, NKAP, F7,
CCNT1, CBFA2T2, C19orf53, UQCC1, RPL5, RPL10A, BMS1, USP32, THUMPD3, PPIG, MRPS35, GTF2H3, EVI5, EIF2B1, TBP, SMG7, PSMB1, PHF1, PGRMC2, MEGF8, CLK1, ZCCHC4, SRXN1, RPL37A, RIN1,
NPRL2, DNAJC24, DCDC1, CYB561D2, CDIP1, TMEM14B, P2RX5, MTOR, EXOC6B, C2CD5, XPO5, TBCB, POLR2I, POLH, MEMO1, HIBCH, TOR1AIP1, SUPT3H, PRKCSH, OSBPL6, ETFDH, EEF1A1, ODAD3, C4orf46, ZC3HC1

Factor: MIER2 (MIER family member 2)
